positive regulation of integrin activation by cell surface receptor linked signal transduction (GO:0033626)
Mus musculus, miEAA, GO Annotations indirect mature

microRNAs (2):
mmu-miR-297a-5p, mmu-miR-15a-5p
